# Complex regional pain syndrome

Organism: Homo sapiens
Source: Enrichr library Rare Diseases GeneRIF ARCHS4 Predictions
Set type: genes associated with a disease
Resource: https://www.ncbi.nlm.nih.gov/gene/about-generif

Genes (200):
ABTB1, ACSL1, ADA2, ADAM8, ADGRE2, ADGRE5, ADORA2A, ALOX5, AMPD3, AOAH, AP5B1, APOBR, AQP9, ARAP1, ARHGAP27, ARHGAP30, ARRB2, ARSA, BCL3, C1QA, C1QC, C3AR1, C5AR1, CASP4, CASP5,
CCR1, CCR5, CCRL2, CD163, CD274, CD4, CD40, CD53, CD68, CEBPB, CFP, CLEC4E, CORO1A, CSF1R, CSF2RB, CTSS, CTSZ, CXCL16, CYBA, CYTH1, CYTH4, DHX58, DPEP2, EFHD2, EHD1,
ELF4, ELL, EMILIN2, FCER1G, FCGRT, FGR, FMNL1, FTL, GBP2, GMIP, GNAI2, GPR132, GPR84, GPSM3, GRAMD1A, GRN, HCK, HCLS1, HELZ2, HK3, HLA-A, HLA-B, HLA-C, HLA-DPB1, HLA-DRB1,
HLA-E, ICAM1, IFI30, IFI35, IFNGR2, IL10RA, IL17RA, IL1B, IL1RN, IL27, IL6R, IRF1, IRF5, IRF7, IRF9, ITGAX, LAPTM5, LCP2, LGALS9, LILRA6, LILRB1, LILRB2, LILRB3, LILRB4, LILRB5,
LITAF, LRP10, LRRC25, LSP1, LYN, MAN2B1, MGAT1, MMP19, MOB3C, MPEG1, MSC, MVP, MX2, MYD88, MYO1F, MYO1G, MYO9B, NADK, NCF1, NCF1B, NCF1C, NCF2, NCF4, NFAM1, NFKB1,
NFKB2, NFKBIE, NINJ1, NOD2, NPL, OAS1, OASL, OGFR, OSCAR, PARP10, PARP12, PFKFB3, PIK3AP1, PIK3R5, PILRA, PLAUR, PLCB2, PLEKHO1, PLEKHO2, PPM1M, PPP1R18, PRKCD, PSAP, PTAFR, PTPN6,
RASSF5, RELB, RHOG, RIN3, RNF19B, RPS6KA1, SBNO2, SECTM1, SIGLEC1, SIGLEC9, SIRPA, SLAMF7, SLC15A3, SLC2A6, SLC43A2, SLC7A7, SMAP2, SOCS3, SPI1, SQOR, SRC, STAT6, STK40, STX11, STXBP2,
SUSD6, TAP1, TBXAS1, TCIRG1, TFEB, THEMIS2, TICAM1, TLR2, TLR8, TMEM127, TNFAIP2, TNFRSF14, TNFRSF1B, TNIP1, TOM1, TRAF1, TRIM25, TYMP, TYROBP, UNC93B1, VASP, VAV1, VSIR, WAS, ZC3H12A
